Set: PMC3001241__F2
Species: Homo sapiens
Database: Harmonizome dataset PFOCR Pathway Figure Associations 2024
Description: Toll-like receptor signaling pathways containing P (Pathway Figure Optical Character Recognition, )
Study: PMC3001241
Link: https://pfocr.wikipathways.org/figures/PMC3001241__F2.html
Set type: pathway
Association: protein-pathway associations extracted from figures in published literature
Measurement: association by literature curation

Genes (24):
- CASP8 (caspase 8)
- IRF5 (interferon regulatory factor 5)
- TAB2 (TGF-beta activated kinase 1 (MAP3K7) binding protein 2)
- LBP (lipopolysaccharide binding protein)
- TLR4 (toll like receptor 4)
- FADD (Fas associated via death domain)
- CD14 (CD14 molecule)
- TIRAP (TIR domain containing adaptor protein)
- TAB1 (TGF-beta activated kinase 1 (MAP3K7) binding protein 1)
- IRAK4 (interleukin 1 receptor associated kinase 4)
- TLR3 (toll like receptor 3)
- KY (kyphoscoliosis peptidase)
- RAC1 (Rac family small GTPase 1)
- CD40 (CD40 molecule)
- TLR2 (toll like receptor 2)
- CD86 (CD86 molecule)
- TRAF6 (TNF receptor associated factor 6)
- TLR9 (toll like receptor 9)
- CD80 (CD80 molecule)
- TRAF3 (TNF receptor associated factor 3)
- MYD88 (MYD88 innate immune signal transduction adaptor)
- IRF3 (interferon regulatory factor 3)
- TOLLIP (toll interacting protein)
- TLR6 (toll like receptor 6)
